NONHSAG034442
Homo sapiens, miEAA, NPInter mature

microRNAs (6):
- hsa-miR-29b-2-5p
- hsa-miR-551a
- hsa-miR-29a-5p
- hsa-miR-532-3p
- hsa-miR-551b-5p
- hsa-miR-338-3p
